Organism: Mus musculus
Source: MSigDB 2026.2.Mm, tumour phenotype ontology

Members (29):
Atp2a2 Atp2c1 Aurka Bap1 Cdkn1a Cdkn2a Chuk Ddb2 Hic1 Kras Ly6a Met Mlh1 Msh2 Nkx2-9 Plk1 Pold1 Polh Psme3 Rint1 Sfn Ssbp2 Tiam1 Trim62 Trp53
Trp53bp2 Trp63 Tusc2 Xpa

Set: MPT_INCREASED_SQUAMOUS_CELL_CARCINOMA_INCIDENCE
higher than normal incidence of a carcinoma that arises from stratified squamous epithelium that occurs in sites where glandular or columnar epithelium is normally present, such as the skin, esophagus, lungs and cervix
Exact source: MP:0004207
